Organism: Homo sapiens
Source: miEAA, NPInter mature

microRNAs (105):
hsa-miR-103a-2-5p, hsa-miR-10b-3p, hsa-miR-1182, hsa-miR-1193, hsa-miR-1243, hsa-miR-1248, hsa-miR-1266-5p, hsa-miR-1283, hsa-miR-1287-5p, hsa-miR-1288-3p, hsa-miR-1290, hsa-miR-1303, hsa-miR-136-3p, hsa-miR-143-3p, hsa-miR-145-3p, hsa-miR-146a-3p, hsa-miR-147a, hsa-miR-17-3p, hsa-miR-181a-2-3p, hsa-miR-192-3p, hsa-miR-199a-3p, hsa-miR-199b-3p, hsa-miR-204-5p, hsa-miR-2053, hsa-miR-211-5p,
hsa-miR-2115-3p, hsa-miR-223-3p, hsa-miR-24-2-5p, hsa-miR-26a-2-3p, hsa-miR-26b-3p, hsa-miR-27a-3p, hsa-miR-27b-3p, hsa-miR-299-3p, hsa-miR-29a-3p, hsa-miR-29b-2-5p, hsa-miR-29c-3p, hsa-miR-302d-3p, hsa-miR-3065-3p, hsa-miR-30a-3p, hsa-miR-30b-3p, hsa-miR-30c-1-3p, hsa-miR-30d-3p, hsa-miR-30e-3p, hsa-miR-3118, hsa-miR-3119, hsa-miR-3126-3p, hsa-miR-3127-5p, hsa-miR-3130-3p, hsa-miR-3136-5p, hsa-miR-3137,
hsa-miR-3154, hsa-miR-3160-3p, hsa-miR-3180-3p, hsa-miR-3194-5p, hsa-miR-3198, hsa-miR-32-3p, hsa-miR-323b-3p, hsa-miR-342-3p, hsa-miR-362-3p, hsa-miR-372-3p, hsa-miR-382-3p, hsa-miR-4264, hsa-miR-4280, hsa-miR-4282, hsa-miR-4287, hsa-miR-4289, hsa-miR-4291, hsa-miR-4293, hsa-miR-4309, hsa-miR-432-3p, hsa-miR-450b-3p, hsa-miR-452-3p, hsa-miR-486-3p, hsa-miR-493-3p, hsa-miR-497-3p,
hsa-miR-505-3p, hsa-miR-513a-3p, hsa-miR-548d-3p, hsa-miR-548l, hsa-miR-548x-3p, hsa-miR-569, hsa-miR-570-3p, hsa-miR-573, hsa-miR-578, hsa-miR-579-3p, hsa-miR-581, hsa-miR-597-5p, hsa-miR-598-3p, hsa-miR-628-3p, hsa-miR-629-3p, hsa-miR-630, hsa-miR-642a-5p, hsa-miR-647, hsa-miR-651-5p, hsa-miR-670-3p, hsa-miR-767-3p, hsa-miR-769-3p, hsa-miR-802, hsa-miR-876-3p, hsa-miR-877-3p,
hsa-miR-891b, hsa-miR-93-3p, hsa-miR-934, hsa-miR-942-5p, hsa-miR-96-3p

microRNA set: GFM1
